mmu04146 Peroxisome
Mus musculus, miEAA, miRWalk Pathways mature

microRNAs (19):
- mmu-let-7b-5p
- mmu-miR-124-3p
- mmu-miR-136-5p
- mmu-miR-146a-5p
- mmu-miR-15a-5p
- mmu-miR-17-5p
- mmu-miR-181a-5p
- mmu-miR-24-3p
- mmu-miR-26a-5p
- mmu-miR-297a-5p
- mmu-miR-301b-3p
- mmu-miR-30e-5p
- mmu-miR-324-3p
- mmu-miR-340-5p
- mmu-miR-34b-5p
- mmu-miR-362-5p
- mmu-miR-425-5p
- mmu-miR-541-5p
- mmu-miR-9-5p
